FrizzledR -> JUN/PAX2 Signaling
Homo sapiens, Enrichr library Elsevier Pathway Collection

Set type: genes taking part in a curated pathway
Resource: http://www.transgene.ru/disease-pathways/

Genes (13):
DAAM1, DVL1, JUN, MAP2K4, MAP2K7, MAP3K1, MAP3K11, MAPK10, MAPK8, MAPK9, PAX2, RAC1, RHOA
